Set: arf
Organism: Homo sapiens
Source: Harmonizome dataset GeneRIF Biological Term Annotations
Set type: biological term
Association: gene-biological term associations from literature-supported statements describing functions of genes
Measurement: association by literature curation

Genes (82):
- GGA1 (golgi associated, gamma adaptin ear containing, ARF binding protein 1)
- ADRB2 (adrenoceptor beta 2)
- RUVBL2 (RuvB like AAA ATPase 2)
- TP53 (tumor protein p53)
- ARRB2 (arrestin beta 2)
- ARHGEF7 (Rho guanine nucleotide exchange factor 7)
- ARFGAP1 (ARF GTPase activating protein 1)
- PAX3 (paired box 3)
- CDKN2B-AS1 (CDKN2B and CDKN2A antisense cis and trans regulatory RNA 1)
- FAM193B (family with sequence similarity 193 member B)
- TFDP1 (transcription factor Dp-1)
- SPN (sialophorin)
- GIT2 (GIT ArfGAP 2)
- FYRD1 (FYRN and FYRC domains INO80 complex interactor 1)
- ACAP1 (ArfGAP with coiled-coil, ankyrin repeat and PH domains 1)
- PSD4 (pleckstrin and Sec7 domain containing 4)
- AGT (angiotensinogen)
- GCLC (glutamate-cysteine ligase catalytic subunit)
- CASR (calcium sensing receptor)
- CDKN2B (cyclin dependent kinase inhibitor 2B)
- NUCLEOLIN (nucleolin multifunctional protein)
- ARF1 (ARF GTPase 1)
- ABL1 (ABL proto-oncogene 1, non-receptor tyrosine kinase)
- MAPK8 (mitogen-activated protein kinase 8)
- LRP6 (LDL receptor related protein 6)
- PXN (paxillin)
- MYC (MYC proto-oncogene, bHLH transcription factor)
- MMP14 (matrix metallopeptidase 14)
- RPL11 (ribosomal protein L11)
- TAMALIN (trafficking regulator and scaffold protein tamalin)
- CTBP2 (C-terminal binding protein 2)
- SMAP2 (small ArfGAP2)
- CDKN2A (cyclin dependent kinase inhibitor 2A)
- ARRB1 (arrestin beta 1)
- RB1 (RB transcriptional corepressor 1)
- TTF1 (transcription termination factor 1)
- TRIP12 (thyroid hormone receptor interactor 12)
- COMMD1 (copper metabolism domain containing 1)
- NMI (N-myc and STAT interactor)
- MDM4 (MDM4 regulator of p53)
- ZBTB17 (zinc finger and BTB domain containing 17)
- WASF1 (WASP family member 1)
- IFNG (interferon gamma)
- ARFGEF1 (ARF guanine nucleotide exchange factor 1)
- HPRT1 (hypoxanthine phosphoribosyltransferase 1)
- ARFGEF2 (ARF guanine nucleotide exchange factor 2)
- DHX33 (DEAH-box helicase 33)
- ZBTB48 (zinc finger and BTB domain containing 48)
- TRIM28 (tripartite motif containing 28)
- CYTH2 (cytohesin 2)
- CYP1A1 (cytochrome P450 family 1 subfamily A member 1)
- ARF5 (ARF GTPase 5)
- VHL (von Hippel-Lindau tumor suppressor)
- SIVA1 (SIVA1 apoptosis inducing factor)
- ATM (ATM serine/threonine kinase)
- PSMC3 (proteasome 26S subunit, ATPase 3)
- NPM1 (nucleophosmin 1)
- ZNF420 (zinc finger protein 420)
- MTA1 (metastasis associated 1)
- ASAP1 (ArfGAP with SH3 domain, ankyrin repeat and PH domain 1)
- FOXO1 (forkhead box O1)
- E2F1 (E2F transcription factor 1)
- RAC1 (Rac family small GTPase 1)
- ARF4 (ARF GTPase 4)
- BRCA2 (BRCA2 DNA repair associated)
- JUN (Jun proto-oncogene, AP-1 transcription factor subunit)
- GOSR2 (golgi SNAP receptor complex member 2)
- RAB5A (RAB5A, member RAS oncogene family)
- HSPA1B (heat shock protein family A (Hsp70) member 1B)
- ZEB1 (zinc finger E-box binding homeobox 1)
- GBF1 (golgi brefeldin A resistant guanine nucleotide exchange factor 1)
- MTOR (mechanistic target of rapamycin kinase)
- AR (androgen receptor)
- ARF6 (ARF GTPase 6)
- HUWE1 (HECT, UBA and WWE domain containing E3 ubiquitin protein ligase 1)
- AGTR1 (angiotensin II receptor type 1)
- MDM2 (MDM2 proto-oncogene)
- CDK5RAP3 (CDK5 regulatory subunit associated protein 3)
- GIT1 (GIT ArfGAP 1)
- BCL2L1 (BCL2 like 1)
- ADAP1 (ArfGAP with dual PH domains 1)
- HSPA9 (heat shock protein family A (Hsp70) member 9)
